# CAMK2D (calcium/calmodulin dependent protein kinase II delta)

Organism: Homo sapiens
Source: PTMsigDB
Category: kinase substrate sites curated by PhosphoSitePlus

Substrates and sites (10):
- CAMK2D (calcium/calmodulin dependent protein kinase II delta): T287
- KCNJ11 (potassium inwardly rectifying channel subfamily J member 11): T224
- OCLN (occludin): S471
- ANKRD28 (ankyrin repeat domain 28): S1011
- CEACAM1 (CEA cell adhesion molecule 1): S459; T457
- TTN (titin): T11922; S12022; T11932; T11969; S11878
- SCN5A (sodium voltage-gated channel alpha subunit 5): T594; S516
- HDAC4 (histone deacetylase 4): S210
- CACNB2 (calcium voltage-gated channel auxiliary subunit beta 2): T499
- KCNQ1 (potassium voltage-gated channel subfamily Q member 1): T482; S484
